L-glutamate import
Escherichia coli K-12, Gene Ontology annotations

The directed movement of L-glutamate, the L-enantiomer of the anion of 2-aminopentanedioic acid, into a cell or organelle.

Identifier: GO:0051938
Synonyms: L-glutamate uptake
Parent terms: is a dicarboxylic acid transport; is a acidic amino acid transport; is a L-amino acid transport
Child terms with annotated genes: L-glutamate transmembrane transport (5)
Aspect: biological process
Evidence codes: IBA biological aspect of ancestor

Genes annotated directly (1):
- gltJ (glutamate/aspartate ABC transporter membrane subunit GltJ): involved in, IBA

Further genes annotated to more specific terms (4):
gltI gltK gltL gltS
